# radius

Organism: Homo sapiens
Source: Harmonizome dataset GeneRIF Biological Term Annotations
Set type: biological term
Association: gene-biological term associations from literature-supported statements describing functions of genes
Measurement: association by literature curation

Genes (17):
ADIPOQ ADRA1A AMBP BMP2 CKAP4 CRYAB F3 F7 IL6 LCT LEP MMP1 OXT SHOX TNFRSF11A TNFRSF11B TNFSF11
